Golgi vesicle transport
Danio rerio, Gene Ontology annotations

The directed movement of substances into, out of or within the Golgi apparatus, mediated by vesicles.

Identifier: GO:0048193
Parent terms: is a vesicle-mediated transport
Child terms with annotated genes: endoplasmic reticulum to Golgi vesicle-mediated transport (45); retrograde vesicle-mediated transport, Golgi to endoplasmic reticulum (15); intra-Golgi vesicle-mediated transport (13); post-Golgi vesicle-mediated transport (36); early endosome to Golgi transport (4); COPI-coated vesicle budding (1); Golgi vesicle budding (2); vesicle fusion with Golgi apparatus (7)
Aspect: biological process
Evidence codes: IBA biological aspect of ancestor; IEA electronic annotation; IMP mutant phenotype; ISS sequence or structural similarity

Genes annotated directly (8):
- golga5 (golgin A5): involved in, ISS
- trappc10 (trafficking protein particle complex subunit 10): involved in, IEA
- golga4 (golgin A4): involved in, IBA
- spire2 (spire-type actin nucleation factor 2): involved in, IBA
- stx10 (syntaxin 10): involved in, IEA
- vps51 (VPS51 subunit of GARP complex): acts upstream of or within, IMP PMID:16581006 | involved in, IBA
- spire1a (spire-type actin nucleation factor 1a): involved in, IBA
- trappc6b (trafficking protein particle complex subunit 6B): involved in, IEA

Further genes annotated to more specific terms (101):
ankfy1, ap1ar, ap1m1, ap2m1a, ap2m1b, arfgap2, arfgef2, arfrp1, atp9b, bet1, blzf1, bnip1a, bnip1b, ccdc93, cep19, cog1, cog3, cog4, cog5, cog6, copb1, copg2, dop1a, dop1b, ergic1,
ergic2, ergic3, exoc1, exoc4, exoc6, exoc6b, gga1, gga3b, golph3b, golt1a, golt1ba, gosr1, ier3ip1, kdelr2a, kdelr3, klhl12, llgl1, llgl2, lman2, mia3, mppe1, nbas, nsfa, pef1, phaf1,
prepl, rab14l, rab34b, rab41, rp2, scfd1, sec16a, sec22ba, sec22bb, sec22c, sec23a, sec23b, sec24a, sec24b, sec24c, sec24d, sec31a, sec31b, si:ch211-225b10.3, si:dkey-9k7.3, snx8a, snx8b, sorcs1, sorl1, sort1a,
sort1b, spast, steep1, stx18, stx5al, stxbp5a, stxbp5l, surf4, sys1, tmed2, tmed6, tmed7, trappc1, trappc2, trappc2l, trip11, use1, vamp7, vti1a, yif1a, yif1b, yipf4, yipf5, yipf6, ykt6,
zgc:123321
